Apoptosis drivers, FerrDb: gene and evidence
Organism: Homo sapiens

URS00001E3523_9606: GOBP: positive regulation of apoptotic process [URS00001E3523_9606 promotes Apoptosis; go]
URS00000ED600_9606: GOBP: positive regulation of apoptotic process [URS00000ED600_9606 promotes Apoptosis; go]
TNFRSF10A: GOBP: positive regulation of apoptotic process [TNFRSF10A promotes Apoptosis; go]
APBB1: GOBP: positive regulation of apoptotic process [APBB1 promotes Apoptosis; go]
ITGA6: GOBP: positive regulation of apoptotic process [ITGA6 promotes Apoptosis; go]
URS0000338542_9606: GOBP: positive regulation of apoptotic process [URS0000338542_9606 promotes Apoptosis; go]
URS000013D17D_9606: GOBP: positive regulation of apoptotic process [URS000013D17D_9606 promotes Apoptosis; go]
URS00004E5112_9606: GOBP: positive regulation of apoptotic process [URS00004E5112_9606 promotes Apoptosis; go]
NACC2: GOBP: positive regulation of apoptotic process [NACC2 promotes Apoptosis; go]
SOD1: GOBP: positive regulation of apoptotic process [SOD1 promotes Apoptosis; go]
URS0000170CF4_9606: GOBP: positive regulation of apoptotic process [URS0000170CF4_9606 promotes Apoptosis; go]
URS0000272A3D_9606: GOBP: positive regulation of apoptotic process [URS0000272A3D_9606 promotes Apoptosis; go]
URS00002075FA_9606: GOBP: positive regulation of apoptotic process [URS00002075FA_9606 promotes Apoptosis; go]
URS000050B527_9606: GOBP: positive regulation of apoptotic process [URS000050B527_9606 promotes Apoptosis; go]
URS00001F5B39_9606: GOBP: positive regulation of apoptotic process [URS00001F5B39_9606 promotes Apoptosis; go]
URS000029D9F1_9606: GOBP: positive regulation of apoptotic process [URS000029D9F1_9606 promotes Apoptosis; go]
URS000009262D_9606: GOBP: positive regulation of apoptotic process [URS000009262D_9606 promotes Apoptosis; go]
mcl1_pmaip1_human: GOBP: positive regulation of apoptotic process [mcl1_pmaip1_human promotes Apoptosis; go]
casp9_human-1: GOBP: positive regulation of apoptotic process [casp9_human-1 promotes Apoptosis; go]
dapk-calm_human: GOBP: positive regulation of apoptotic process [dapk-calm_human promotes Apoptosis; go]
casp6_human-1: GOBP: positive regulation of apoptotic process [casp6_human-1 promotes Apoptosis; go]
casp3_human-1: GOBP: positive regulation of apoptotic process [casp3_human-1 promotes Apoptosis; go]
casp2_human-1: GOBP: positive regulation of apoptotic process [casp2_human-1 promotes Apoptosis; go]
emilin2_human: GOBP: positive regulation of apoptotic process [emilin2_human promotes Apoptosis; go]
galectin-1_human: GOBP: positive regulation of apoptotic process [galectin-1_human promotes Apoptosis; go]
